Organism: Homo sapiens
Source: Harmonizome dataset PFOCR Pathway Figure Associations 2024
Set type: pathway
Association: protein-pathway associations extracted from figures in published literature
Measurement: association by literature curation

Genes (7):
- ILK (integrin linked kinase)
- CDH1 (cadherin 1)
- PCBP1 (poly(rC) binding protein 1)
- CCND1 (cyclin D1)
- DLC1 (DLC1 Rho GTPase activating protein)
- BAD (BCL2 associated agonist of cell death)
- RAF1 (Raf-1 proto-oncogene, serine/threonine kinase)

Gene list: PMC2731678__F3
PAK Signaling in Oncogenesis (Pathway Figure Optical Character Recognition, )
Study: PMC2731678
Link: https://pfocr.wikipathways.org/figures/PMC2731678__F3.html
